# UHMK1 (U2AF homology motif kinase 1)

Organism: Homo sapiens
Source: KEA3, Cheng.KSIN library
Content: kinase-substrate interactions compiled by Cheng and colleagues

Substrates (16):
- ZYX (zyxin)
- MBP (myelin basic protein)
- BCL3 (BCL3 transcription coactivator)
- STMN1 (stathmin 1)
- SF1 (splicing factor 1)
- SYN1 (synapsin I)
- CDKN1B (cyclin dependent kinase inhibitor 1B)
- PPP1R13L (protein phosphatase 1 regulatory subunit 13 like)
- NEUROD1 (neuronal differentiation 1)
- STON1 (stonin 1)
- XPO1 (exportin 1)
- CSRP3 (cysteine and glycine rich protein 3)
- NFATC4 (nuclear factor of activated T cells 4)
- HLCS (holocarboxylase synthetase)
- MDM4 (MDM4 regulator of p53)
- MBNL3 (muscleblind like splicing regulator 3)
